# TRIB3 (tribbles pseudokinase 3)

Organism: Homo sapiens
Source: KEA3, HIPPIE library
Content: binding partners from HIPPIE

Interacting proteins (40):
AKT1, AKT2, APP, ATF4, ATF5, BCL6, BMPR2, CDC25A, COP1, COPS6, DDIT3, EEF1G, FBXO7, FN1, GATD1, GDF9, GIT1, GRN, HLA-B, KAT5, LTBP4, MAP2K1, MAP2K7, MDFI, MYO18A,
PML, PRMT5, PSMA3, RARA, RBM4, RBM48, RELA, RIDA, RPGRIP1, RPSA, SETDB1, SIAH1, SMAD3, SQSTM1, STK40
